# premalignant lesion

Organism: Homo sapiens
Source: DisGeNET, all sources
Class: Neoplastic Process

Score below 0.1, mostly text-mined (20):
- TNF (tumor necrosis factor)
- CCND1 (cyclin D1)
- BRAF (B-Raf proto-oncogene, serine/threonine kinase)
- CALR (calreticulin)
- GSTP1 (glutathione S-transferase pi 1)
- IGF1R (insulin like growth factor 1 receptor)
- IGF2 (insulin like growth factor 2)
- MUC4 (mucin 4, cell surface associated)
- SERPINB4 (serpin family B member 4)
- TRIM21 (tripartite motif containing 21)
- TGFA (transforming growth factor alpha)
- TXN (thioredoxin)
- VIM (vimentin)
- XRCC1 (X-ray repair cross complementing 1)
- XRCC3 (X-ray repair cross complementing 3)
- RASSF1 (Ras association domain family member 1)
- IL23A (interleukin 23 subunit alpha)
- RNF20 (ring finger protein 20)
- MTUS1 (microtubule associated scaffold protein 1)
- ASPRV1 (aspartic peptidase retroviral like 1)

UMLS: C0850639
